# external ear malformation

Organism: Homo sapiens
Source: Harmonizome dataset HPO Gene-Disease Associations
Set type: phenotype
Association: gene-phenotype associations by mapping disease genes to disease phenotypes
Measurement: association by data aggregation

A malformation of the auricle of the ear. (Human Phenotype Ontology, HP_0008572)

Genes (72):
ANK1, BCOR, BCR, BLNK, BMP4, BRCA2, BRIP1, CCBE1, CCNQ, CD79A, CD79B, CHD7, CHN1, CRKL, ERCC4, ERF, EYA1, FANCA, FANCB, FANCC, FANCD2, FANCE, FANCF, FANCG, FANCI,
FANCL, FANCM, FAT4, FBN2, FGD1, FGF10, FGFR2, FGFR3, GATA4, GJA1, IGHM, IGLL1, LMNA, LRRC8A, MAPK1, NAA10, PALB2, PEX1, PEX10, PEX11B, PEX12, PEX13, PEX14, PEX16, PEX19,
PEX2, PEX26, PEX3, PEX5, PEX6, PIGL, PIK3R1, PQBP1, RAD51C, SALL1, SEMA3E, SIX1, SIX5, SIX6, SLX4, SOX2, TBCE, TCF3, TFAP2A, TP63, TWIST1, ZMPSTE24

Link: http://compbio.charite.de/hpoweb/showterm?id=HP:0008572
